# recurrent sinusitis

Organism: Homo sapiens
Source: Harmonizome dataset HPO Gene-Disease Associations
Set type: phenotype
Association: gene-phenotype associations by mapping disease genes to disease phenotypes
Measurement: association by data aggregation

A recurrent form of sinusitis. (Human Phenotype Ontology, HP_0011108)

Genes (19):
ICOS, CFI, NCF4, ACP5, LRBA, IGHM, CD19, NME8, HYDIN, RSPH4A, DNAAF2, IL21R, DNAAF11, TNFRSF13B, DNAI2, UNC119, ODAD1, TNFRSF13C, DNAAF5

Link: http://compbio.charite.de/hpoweb/showterm?id=HP:0011108
